Organism: Xenopus laevis
Source: Alliance of Genome Resources disease annotations
Evidence codes: IEA electronic annotation

Associated genes (2):
- irf4.L (interferon regulatory factor 4 L homeolog): implicated via orthology, IEA based on IRF4 (Hsa)
- irf4.S (interferon regulatory factor 4 S homeolog): implicated via orthology, IEA based on IRF4 (Hsa)

Further genes annotated to more specific terms (12):
ccl20.S, cdkn2b.L, stat4.L, sod2.L, clu.L, hif1a.S, sod2.S, il18.L, cdkn2b.S, ccl20.L, il18.S, hif1a.L

Disease: peripheral T-cell lymphoma
A mature T-cell and NK-cell lymphoma includes a group of T-cell lymphomas that develop away from the thymus.
Identifier: DOID:0050749
Synonyms: peripheral T-cell lymphomas
Parent terms: is a mature T-cell and NK-cell lymphoma; is a T-cell non-Hodgkin lymphoma
Child terms with annotated genes: primary cutaneous T-cell non-Hodgkin lymphoma (12)
